microRNA set: Carcinoma
Species: Rattus norvegicus
Database: miEAA, miRWalk Diseases mature

microRNAs (3):
rno-miR-127-3p, rno-miR-200b-3p, rno-miR-34a-5p
